Organism: Homo sapiens
Source: ChEA3, Enrichr query co-occurrence library
Content: the 300 genes that most often appear with the factor in gene lists submitted for enrichment analysis

Co-occurring genes (299):
MEF2C, NCOA3, NFIB, PXDN, EGR1, ZEB2, DPYSL2, NFIA, JUN, DDR2, SPARC, VIM, FOXP1, FN1, BCL11A, NRP1, ETS1, PIK3R1, DLEC1, FOS, SOX4, ZEB1, CCND2, ZBTB20, PRNP,
BHLHE40, TCF7L2, PBX1, KLF4, CTNNB1, APP, SGK1, CTDSP2, NR3C1, CELF2, VCAN, PLPP3, FYN, ITM2C, ID2, ID3, DUSP6, CADM1, LRIG1, THBS1, COL4A1, CALD1, MARCKS, MAP1B, TRAF3,
TUBA1A, DUSP12, TXNIP, TCF12, ZFP36L1, ARID5B, FBN1, RORA, TIMP2, MYC, KLF6, GJA1, TSC22D1, MBNL1, CAV1, EBF1, CCND1, TPM1, HHAT, FSTL1, BASP1, TIMP3, CD44, COL1A1, NFIX,
SMAD3, RUNX1, FGFR1, CXCL12, AKAP12, ROBO1, IGFBP5, LPP, COL5A1, COL4A2, MAF, NREP, EPAS1, ABCA1, TNS3, TRPS1, SETBP1, COL3A1, LPAR1, TGFBR2, DPYSL3, RGS2, TGFBI, SPTBN1, DST,
IGFBP7, STAT1, ANK3, CDH2, CCN2, BTG1, COL1A2, SATB1, CDH11, NAV2, ENC1, HOOK2, DAB2, PRKCA, RHOB, HIF1A, CDKN1A, PLPPR3, IFITM3, C1D, MMP2, DCN, STAT3, GNAS, NAV1,
ATP1B1, ZFHX3, EMP1, NELL2, ITPR1, AHNAK, DDIT4, PALLD, RUNX1T1, RBMS3, PTEN, IGFBP4, TNS1, CNN3, ANXA1, MEIS2, ANK2, PDE4B, PDGFRA, ACTB, IL6ST, BTG2, AUTS2, HOOK1, LGALS1,
SMIM29, EFNB2, PXMP2, SYNE1, SERPINF1, CHD6, LAMC1, IGF1R, BCL6, SMARCA2, CXCR4, NRIP1, ADD3, FRMD4A, ABLIM1, NUAK1, GATD3, APOE, COL5A2, SPARCL1, CLU, SERPINB8, HTRA1, AURKB, GSN,
HDAC9, EPHA4, PIGU, PPP3CA, MYH9, BCL2, CDK6, ACTN1, RAB31, GLUL, RGL1, AXL, ANXA2, KCTD12, MYH10, MEIS1, PDGFRB, PRKCB, IRF8, MAFB, ALCAM, PSD3, ENPP2, PDPK1, SERPINE2,
MLF2, NFKBIA, FOXO3, ETS2, ITGA6, UTRN, BACH2, IGFBP3, PTP4A3, FOXO1, RBMS1, LEF1, TLE4, JUNB, CTSB, B2M, JAG1, ITGB1, NR2F2, CITED2, PTPRD, ATP2B1, SLIT2, CRIM1, MTCH1,
TGFBR3, NEDD4L, ATXN1, PMEPA1, GAS7, CD74, MYCBP2, LIMCH1, TRIO, JARID2, ARL4C, SLC38A2, IRF1, ARID1B, CD9, AKT3, SULF2, ADGRL2, HSPA8, GNPDA1, PLK2, ID1, SMAD7, CFH, AHR,
FSCN1, PKN1, MYLK, SULF1, LTBP1, TBL1XR1, TRIB2, RUNX2, PTGS2, VEGFA, PKM, FERMT2, NDRG1, ATF3, MRTFA, MEF2A, CCN1, CDK14, TCF7L1, ETV1, ZFP36L2, BMPR2, RERE, MTSS1, KLF9,
RIN2, HSP90AA1, FLI1, ARRDC3, DCLK1, SOX9, TNRC6B, NEDD9, DNPEP, CXCL10, RTN4, MECOM, TNC, CCL2, S1PR1, SMAD4, CLIC4, NCAM1, KLF7, MACF1, BCAT1, PHLDA1, ZMIZ1, EFNA2

Transcription factor: TCF4 (transcription factor 4)
